Organism: Homo sapiens
Source: ChEA3 tissue library, innate immunity
Content: genes co-expressed with the factor in samples of this tissue

Co-expressed genes (300):
AP5Z1, UBE2J2, PPP4C, ARFGAP1, ATG4D, ZGPAT, EGLN2, SERTAD1, TSSC4, ELMO3, ADRM1, MOB2, DPP7, SAP30BP, METRNL, SIRT6, RHBDD3, STX4, GPATCH3, IKBKG, PDRG1, BRMS1, RBM42, TPRA1, FBXL15,
EMP3, CTU1, TOM1, DOHH, XAB2, GNPTG, CFAP410, NFKBIB, SLC66A2, ANAPC2, CFD, CPTP, NENF, MAP2K2, MCRIP2, DNASE1L2, SIRT7, GFER, ZNF579, DAPK3, RILP, CHMP6, C11orf68, RPUSD1, CIAO2B,
FAM50A, HGS, TMUB1, CCM2, FO538757.1, CYBA, LMF2, PQBP1, LENG1, WASH3P, BAX, RP9, VPS18, CHMP1A, SDHAF2, RALY, SELENOO, FBXL6, TMEM115, NPC2, MPDU1, MBD3, CHKB, CST3, SNF8,
LIN37, PSMC1, EIF2B4, SPHK1, ORAI1, SGTA, OGFR, C1QA, ZNF598, EDF1, RHOT2, WASH6P, ILKAP, CLEC11A, TMEM259, RNASET2, CHMP4B, LAGE3, RNASE1, POLR2L, POMZP3, RP4-583P15.15, CTD-2510F5.6, ZNF787, AURKAIP1,
HDAC11, MCRIP1, NFKBIE, MRPL41, USE1, TMEM265, SPNS1, KEAP1, IDUA, SPATA2L, NAA60, HPS6, TNIP2, WASHC1, MZT2B, CCDC12, CH507-9B2.9, CTD-2192J16.22, TMEM222, ZNF784, ALYREF, AC110615.1, EML3, C1orf50, STARD10,
MRPL28, COMMD5, ATAD3B, YJU2, NDUFA11, TPGS1, SHARPIN, JOSD2, TEPSIN, HDAC10, ZFPM1, EVA1B, EMD, ZFYVE28, FASTK, MRPS2, PPAN, SURF1, B4GALT7, COMMD7, SCAF1, VAV1, ARSA, VKORC1, GADD45GIP1,
LMAN2, IGFLR1, ZBTB45, TM2D2, NDUFB11, RELB, SLC52A2, ARF5, C18ORF21, CCDC137, PPP1R12C, ESS2, MROH1, THOC6, UFD1, NANS, CDC34, RANBP3, GUK1, HOMER3, EMC10, MYL5, FXYD5, MAD2L1BP, SERTAD3,
SCO2, EIF1, UQCC4, RP11-434D12.1, UBL5, RRP1, SDF4, TUSC2, RP11-134F2.8, ZACN, SCX, CCDC124, AC002398.9, GSTO1, FOLR2, SLC66A1, C6orf47, CCNQ, ADAP1, TNFRSF1B, THAP3, FPGS, EXOSC4, HLX, NDUFA13,
COX6B1, DGAT1, PBDC1, CTSF, SSNA1, RPS9, TMEM79, INAFM1, ZNHIT2, SCAND1, TNFRSF14, ATOX1, ADAT3, MRPL54, S100A4, NME3, MMP24OS, TMEM203, SMG9, TRAPPC1, NINJ1, DVL1, TECRP1, COPE, PPP2R2D,
NOC4L, MRPL14, LEMD2, RAB4B, DUSP23, SERF2, TMEM208, MRPL20, EIF4EBP3, IRF5, FKBP2, OSGIN1, PLEKHO1, FAAP20, TTC4, GPAT4, AP003419.11, CD2BP2, ARMC5, RHOG, PHPT1, BLVRB, IFI27L2, TFPT, SCN1B,
SAT2, TEN1, CRYGS, CC2D1B, CDK9, OAZ1, MAP2K3, NUDT14, GRN, SART1, PLEKHM2, DOLK, ABHD17A, B3GAT3, CENPB, ARHGAP4, WASH2P, PARVB, MYDGF, RPL36AL, CLASRP, ATG101, ASPSCR1, C1QTNF12, CORO7,
RNF25, SLC10A3, RP11-178C3.1, DTX2, ELL, R3HDM4, SCNN1D, UBA52, TAFAZZIN, ZGLP1, TMEM234, SMIM10L1, EFHD2, DNLZ, CYP2D7, HRAS, VMA12, POLL, KCNN4, BAG1, ABTB1, ZNF668, RAB32, SPSB2, RP1-228P16.1

Transcription factor: E4F1 (E4F transcription factor 1)
